SNU475 LIVER
Homo sapiens, Enrichr library Cancer Cell Line Encyclopedia

Set type: genes highly expressed in a cancer cell line relative to other lines
Resource: https://portals.broadinstitute.org/ccle/home

Genes (109):
A2M, ACTC1, ACTG2, ADGB, ADGRL4, ADORA1, AGTR1, AMBP, ANKRD13D, ASB5, ATP6V1G3, B3GALT2, BATF2, BHMT2, BMF, C2, C4orf54, C5orf58, CACNB2, CARMN, CBLN2, CCDC7, CD14, CDK18, CETP,
CH25H, CHI3L1, CLCF1, CLUL1, CNN1, COLEC12, CORO6, DIRC3, DNM3, EDIL3, EDNRA, EZHIP, F2RL2, FAM13C, FAM182B, FMN2, FMO3, FOXS1, GBP1P1, GBP5, GIP, GPR20, GSDMC, HSD17B6, HSPB3,
IDO1, IFNG, IL18BP, ILDR2, IRAG1, ITGB1BP2, JPH2, KCNE4, KCNMB1, KRTAP9-9, LHX8, LINC01551, LMOD1, LOC100292680, LOC100505685, LOC100506622, LOC100652994, LOC151760, LOC441601, MIR503HG, MKX, MSC, MYBPH, MYOCD, PLN,
PLXDC1, PODNL1, POLD4, PPP1CA, PPP6R3, PRL, PTGDR, RANBP3L, RASSF4, RIT1, RPS6KB2, RSPO3, S100A3, SAGE1, SBSPON, SHISA4, SLC30A8, SLC38A4, SLCO2B1, SNCG, SOST, SOX18, SPACA6, SPATA4, SPTA1,
TAC1, TNFRSF9, TRIM54, TRPA1, TRPC4, TSHZ2, TYRP1, WDR25, ZNF417
